MSpapaa
Caenorhabditis elegans, Alliance of Genome Resources curated wild-type expression

embryonic cell

Identifier: WBbt:0006351
Parent terms: is a embryonic cell

Genes expressed here (5):
- pha-4 (Defective pharyngeal development protein 4): (Nematoda Life Stage, in situ reporter) PMID:18587405
- egl-18 (Putative transcription factor egl-18): (Nematoda Life Stage, in situ reporter) PMID:11532911
- hlh-2 (Helix-loop-helix protein hlh-2): (Nematoda Life Stage, immunohistochemistry) PMID:9187144
- elt-6 (Transcription factor elt-6): (Nematoda Life Stage, in situ reporter) PMID:11532911
- med-1 (GATA-type domain-containing protein): (Nematoda Life Stage, in situ reporter) PMID:11463373
